# regulation of growth hormone secretion (GO:0060123)

Organism: Rattus norvegicus
Source: miEAA, GO Annotations indirect mature

microRNAs (1):
- rno-let-7d-3p
